# enoyl-[acyl-carrier-protein] reductase [NAD(P)H] activity

Organism: Candida albicans SC5314
Source: Gene Ontology annotations
Aspect: molecular function
Evidence codes: IDA direct assay

Catalysis of the reaction: acyl-[acyl-carrier protein] + NAD(P)+ = trans-2,3-dehydroacyl-[acyl-carrier protein] + NAD(P)H + H+.

Genes annotated directly (1):
- FAS1 (tetrafunctional fatty acid synthase subunit): enables, IDA PMID:37369212

Identifier: GO:0016631
Synonyms: enoyl-[acyl-carrier protein] reductase activity; enoyl-[acyl-carrier-protein] reductase activity (NAD(P)H); enoyl-ACP reductase activity; enoyl-acyl carrier protein reductase
Parent terms: is a oxidoreductase activity, acting on the CH-CH group of donors, NAD or NADP as acceptor
Child terms with annotated genes: enoyl-[acyl-carrier-protein] reductase (NADH) activity (1)
